# autosomal recessive congenital indifference to pain

Organism: Rattus norvegicus
Source: Rat Genome Database disease ontology annotations
Evidence codes: ISO sequence orthology

A neuropathy characterized by complete absence of pain perception with no impairment of other sensory, motor, or autonomic modalities that has material basis in homozygous or compound heterozygous loss-of-function mutation in the SCN9A gene on chromosome 2q24. Hyposmia or anosmia is also common.

Genes annotated directly (1):
- Scn9a (sodium voltage-gated channel alpha subunit 9): ISO from CTD; ISO from OMIM; ISO from ClinVar PMID:19763161

Identifier: DOID:0070688
Synonyms: asymbolia for pain; CHANNELOPATHY-ASSOCIATED CONGENITAL INSENSITIVITY TO PAIN, AUTOSOMAL RECESSIVE; CIP; Congenital Analgesia, Autosomal Recessive; congenital indifference to pain, autosomal recessive
Parent terms: is a autosomal recessive disease; is a neuropathy; is a Channelopathies; is a Congenital Pain Insensitivity
